ZNF431 (zinc finger protein 431)
Homo sapiens, ChEA3 tissue library, hematopoietic

Content: genes co-expressed with the factor in samples of this tissue

Co-expressed genes (300):
CTD-2351A8.1, HMGB1P19, OSTF1P1, NFU1P2, SLC9C1, RP11-111G20.3, RP11-18O15.1, AC009310.1, ZNF971P, CLUHP6, YWHAQP9, RP11-335M9.1, PRELID3BP11, OR51I2, SLC47A1P1, MEGF8, RAD23BP1, RPS24P12, SLC25A23, MMP16, RP11-274B18.3, SLITRK2, FN3K, OR4A45P, C10orf90,
ITIH4, ADAM20P3, EXTL3, LRRC66, UBXN8, OR51A3P, FASTK, GAS2L2, RP5-1118D24.2, PSG3, TAF3, PRR23C, RP11-308N19.5, RPL7AP57, RP11-183C12.1, ATP5PBP6, ZFPM2, RNF144B, RUFY3, RP4-640E24.1, TRIM36, CBLL2, PDE7B, LINC02898, DESI1,
CSMD2, PLA2G2D, SH2D3A, AGR3, PLPP2, AC090154.1, TSSK1B, GPX6, RP1-164F3.8, NXN, ZPLD1, CFHR1, TIRAP, IYD, CACNG8, SPHKAP, NAP1L6P, FMN2, ACTR6, NXF2, KLHL26, CTD-2015H6.2, PDLIM3, GABRA2, RP11-395C3.1,
NR1H4, DGKK, NUBPL, TMEM266, NANOGNB, CDH18, NHSL1, RPUSD4, SNN, WDR90, PTPRQ, BTF3P5, PDP2, IRAK2, AC138517.6, ZIM3, RPL12P17, DISP2, RBPJP6, RP11-659P15.2, LRRC36, GIN1, CREBRF, RHBDD3, TPH2,
RP11-548H18.2, RP13-824C8.2, INO80C, ABI3BP, RAD51C, GRID2, ZYG11A, ZNF716, RPL12P6, AC007040.11, SORCS3, ZNF43, RPS4XP3, SYDE2, LDHAL6CP, ARL10, DRC7, SHLD2P2, AMFR, AC008686.1, ZFAT, ARPC1A, RP11-451M19.2, BARX2, GPR85,
RP11-346I3.2, FAUP2, TMEM25, NCMAP, RP11-38O23.4, RP5-1174J21.1, ZNF519, PNMA2, ZNF790, TANC2, SERAC1, TUBA3D, SHLD3, AMPH, ITGB3BP, THNSL2, RP11-844G16.1, EEF1A1P42, TIMM44, ZNF556, SLC9A6, ADCY8, TOMM20L, ZNF285, LRRC19,
COL9A1, FFAR4, C8orf76, TRIM23, CCR4, RGS9, CIDECP1, RP11-252A24.2, NOS1, KLLN, HMGB3P17, FAAP24, PCMTD2, BCL2L14, ZNF791, ZNF543, RSKR, SIGLEC11, CFAP221, CNKSR3, NAA35, CDC20B, SLC46A1, PTGR2, C15orf40,
OR4F13P, TNRC6C, DDX50P1, C1orf146, SLC7A14, DRAM1, RP11-270M14.1, NR2C2, CH17-78J1.1, RP11-1348G14.1, AP000347.2, TMEM52B, SULT1C4, ZNF674, LRRC74B, AKR1D1, NMNAT1, PCDHA4, KCNJ5, GRIK2, RPS6KL1, ZFYVE16, RP11-384A12.1, PRR19, NKAP,
TAFA2, CTB-159G17.3, RILPL1, TOGARAM2, MSH2, NRG3, ANXA10, CA5A, SHISA9, FAM227A, PRSS27, OR4A14P, ACBD7, RP11-64C12.3, SSTR2, WNK3, CFAP95, AC005281.1, TRIM73, TSLIG3C, ASCL2, GZF1, RGS12, HES2, RP11-972K6.1,
PLEKHD1, KLHL35, SLC14A2, GRM1, YBX1P6, ZFP14, REXO1L1P, DOCK8-AS1, ADAM29, GTF2IRD2B, AC156455.2, GLB1L3, RIMS2, RNMT, SVOP, ARHGEF28, RPP30, CMC1, HSPE1P19, RND1, MYH7B, COPS7B, ADGRD1, NR1I3, SEC14L3,
STMND1, AL353662.1, TIGD1, CTDNEP1, GPR157, PLCXD1, SORBS2, SLC25A53, ZNF774, SPACA9, DAZ4, C2orf80, SBSPON, MYO15A, AC114755.7, FRG1KP, RP11-648O15.1, RP11-231P20.6, SYCP1, ZNF483, TNFRSF9, ELAVL2, SLC29A4, FLYWCH1, DMKN,
HAP1, LINC03042, CCNDBP1, CRIPTO3, CAMK2B, ZNF114, FGF13, MSANTD1, NOS2P3, SLC34A2, PCDHB9, ACBD5, DAW1, PYGM, RAB40B, DTWD1, SLC6A4, RP11-44D5.1, XPNPEP3, FGF1, R3HDM2, RP11-153I24.5, RPL3P5, ASB18, NDNF
